Phenotype: abnormal nicotine-mediated receptor currents
Species: Mus musculus
Database: Mouse Genome Informatics, Mammalian Phenotype annotations of single-gene genotypes
Description: change in the measured amplitude, current density or duration of response to stimulation of nicotinic receptors
Identifier: MP:0009475
Parent terms: is a abnormal CNS synaptic transmission

Genes whose perturbation gives this phenotype (3):
- Chrna7 (cholinergic receptor, nicotinic, alpha polypeptide 7): Chrna7<tm1Bay>/Chrna7<tm1Bay> PMID:9364063; Chrna7<tm2Bay>/Chrna7<tm2Bay> PMID:10800961
- Chrnb2 (cholinergic receptor nicotinic beta 2 subunit): Chrnb2<tm1Jpc>/Chrnb2<tm1Jpc> PMID:7870173; Chrnb2<tm1Jpc>/Chrnb2<tm1Jpc> PMID:10235262
- Chrna4 (cholinergic receptor, nicotinic, alpha polypeptide 4): Chrna4<tm1Jpc>/Chrna4<tm1Jpc> PMID:10235262
